Organism: Caenorhabditis elegans
Source: Gene Ontology annotations
Aspect: biological process
Evidence codes: IBA biological aspect of ancestor

Genes annotated directly (3):
- F54B8.4 (Small, acid-soluble spore protein gamma-type): involved in, IBA
- Y66D12A.21 (TM2 domain-containing protein Y66D12A.21): involved in, IBA
- dap-1 (mammalian cell Death Associated Protein related): involved in, IBA

Further genes annotated to more specific terms (16):
- akt-1 (Serine/threonine-protein kinase akt-1)
- ape-1 (Apoptotic enhancer 1 protein)
- cbp-1 (Protein cbp-1)
- ced-13 (uncharacterized protein)
- ced-9 (Apoptosis regulator ced-9)
- cep-1 (Transcription factor cep-1)
- gen-1 (GEN1 Holliday junction resolvase homolog)
- miro-1 (Mitochondrial Rho GTPase 1)
- mrt-2 (Cell cycle checkpoint protein RAD1 homolog mrt-2)
- msh-2 (DNA mismatch repair proteins mutS family domain-containing protein)
- prmt-5 (Protein arginine N-methyltransferase 5)
- rad-51 (DNA repair protein RAD51 homolog)
- sir-2.1 (NAD-dependent protein deacetylase sir-2.1)
- tank-1 (Poly)
- uri-1 (Unconventional prefoldin RPB5 interactor)
- Y39B6A.34 (APOPT family protein Y39B6A.34, mitochondrial;COA8 family protein Y39B6A.34, mitochondrial)

GO term: apoptotic signaling pathway
The series of molecular signals which triggers the apoptotic death of a cell. The pathway starts with reception of a signal, and ends when the execution phase of apoptosis is triggered.
Identifier: GO:0097190
Synonyms: apoptotic signalling pathway; induction of apoptosis by extracellular signals
Parent terms: is a signal transduction; part of apoptotic process
Child terms with annotated genes: release of cytochrome c from mitochondria (1); extrinsic apoptotic signaling pathway (1); intrinsic apoptotic signaling pathway (15); mitochondrial outer membrane permeabilization (1)
